Organism: Homo sapiens
Source: TFLink, small- and large-scale evidence

Targets (2999):
AAAS, AAK1, AAMP, AAR2, ABCB9, ABCD1, ABCD4, ABCF1, ABHD13, ABHD17A, ABHD17B, ABITRAM, ACAD10, ACAD11, ACBD3, ACBD5, ACO2, ACOT13, ACOT7, ACOT8, ACOX3, ACP2, ACSBG2, ACSF3, ACTL8,
ACTMAP, ACTR2, ACTR6, ACVR2A, ACYP2, ADAM17, ADAP2, ADAT1, ADAT2, ADGRE3, ADIPOR1, ADK, ADNP, ADPRHL1, ADPRM, ADPRS, ADRM1, ADSL, AFF4, AFG2A, AFG2B, AFTPH, AGGF1, AGK, AGO3,
AGPAT1, AHCTF1, AHI1, AHSA1, AIDA, AIMP1, AK2, AK6, AKAP10, AKAP17A, AKT1S1, AKT2, AKTIP, ALG10, ALG10B, ALG12, ALG13, ALG2, ALG3, ALKBH1, ALKBH3, ALKBH4, ALYREF, AMD1, ANAPC11,
ANAPC15, ANAPC5, ANKEF1, ANKHD1, ANKHD1-EIF4EBP3, ANKIB1, ANKRA2, ANKRD13D, ANKRD16, ANKRD17, ANKRD24, ANKRD40, ANKRD42, ANKRD54, ANKS3, ANTXR1, ANXA11, ANXA4, AP1AR, AP1B1, AP1M1, AP1M2, AP2B1, AP2S1, AP3D1,
AP3M1, AP3S1, AP3S2, AP4B1, AP4E1, AP4M1, AP5M1, AP5Z1, APBA3, APEH, APEX1, APH1A, APLP2, APMAP, APOM, APPL2, APTX, AQR, ARB2A, AREL1, ARF4, ARFGAP1, ARFIP1, ARFIP2, ARFRP1,
ARHGAP1, ARHGAP11B, ARHGDIA, ARHGEF1, ARHGEF12, ARHGEF37, ARHGEF7, ARID3B, ARID4A, ARID4B, ARIH2, ARK2N, ARL14EP, ARL16, ARL5B, ARL6IP4, ARMC5, ARMC7, ARPC2, ARPC3, ARPC4, ARPC4-TTLL3, ARPC5L, ARPP19, ARV1,
ASAH1, ASAH2B, ASB1, ASB3, ASB6, ASB8, ASCC2, ASF1B, ASXL1, ASXL2, ATAD1, ATAD3B, ATE1, ATF4, ATG101, ATG12, ATG13, ATG16L1, ATG4A, ATG5, ATN1, ATOSA, ATP13A1, ATP13A4, ATP5F1B,
ATP5F1C, ATP5F1E, ATP5ME, ATP5MG, ATP5MK, ATP5PD, ATP5PF, ATP6AP1L, ATP6V1A, ATP6V1D, ATP6V1E1, ATP6V1G2, ATP6V1G2-DDX39B, ATP7A, ATPSCKMT, ATXN10, ATXN2, AUP1, AURKAIP1, AZI2, AZIN1, B3GAT3, B9D1, BABAM1, BACE1,
BAG1, BAG4, BAG6, BAK1, BANF1, BANP, BAP18, BBIP1, BBLN, BBS10, BBS4, BCAP31, BCAS2, BCAS3, BCAT2, BCDIN3D, BCKDHA, BCL2L13, BCLAF1, BCS1L, BECN1, BET1L, BFAR, BIN3, BLCAP,
BLOC1S4, BLOC1S5, BLOC1S5-TXNDC5, BLOC1S6, BLZF1, BMS1, BNIP2, BOD1L1, BORCS5, BORCS8, BPGM, BRAP, BRCA1, BRD8, BRD9, BRF2, BRIX1, BROX, BRWD3, BSCL2, BTAF1, BTD, BTF3, BTF3L4, BTK,
BUB3, BUD31, BYSL, C11orf24, C11orf65, C11orf98, C12orf57, C12orf60, C12orf76, C15orf40, C16orf46, C16orf86, C17orf100, C17orf75, C18orf21, C18orf32, C19orf25, C19orf38, C19orf44, C19orf47, C19orf48P, C19orf53, C1orf122, C1orf52, C1orf74,
C1QBP, C22orf46P, C2CD2L, C2CD3, C2orf42, C2orf68, C3orf38, C5orf22, C5orf34, C5orf63, C6orf120, C6orf52, C6orf89, C8orf33, C8orf44, C8orf76, C8orf82, C9orf85, CA13, CAAP1, CACNA1A, CACTIN, CACYBP, CAGE1, CALR3,
CALU, CAP1, CAPN10, CAPN3, CAPRIN1, CAPS2, CAPZB, CARD8, CARF, CARS1, CARS2, CASKIN2, CASP9, CATSPERD, CBLL1, CBR4, CBX8, CCAR2, CCDC102B, CCDC121, CCDC137, CCDC14, CCDC142, CCDC15, CCDC150,
CCDC152, CCDC157, CCDC174, CCDC22, CCDC25, CCDC28A, CCDC28A-AS1, CCDC39, CCDC47, CCDC51, CCDC57, CCDC71, CCDC77, CCDC82, CCDC9, CCDC90B, CCDC91, CCDC93, CCNC, CCNL2, CCNT1, CCP110, CCT2, CCT4, CCT5,
CCT6B, CCT7, CCZ1, CCZ1B, CD2BP2, CD33, CD70, CDC123, CDC16, CDC20, CDC26, CDC37, CDC37L1, CDC40, CDC45, CDC50A, CDCA3, CDCA5, CDK11A, CDK11B, CDK13, CDK4, CDK5, CDK5RAP1, CDK5RAP2,
CDK7, CDK9, CDKL3, CDKN2AIP, CEBPZ, CENPH, CENPL, CENPP, CENPQ, CEP164, CEP170, CEP41, CEP76, CEP95, CES2, CFAP20, CFAP298, CFAP298-TCP10L, CFAP57, CFAP61, CFL1, CFLAR, CGGBP1, CHCHD2, CHCHD3,
CHCHD5, CHCT1, CHD1, CHD2, CHEK2, CHERP, CHFR, CHID1, CHM, CHMP1A, CHMP2A, CHMP5, CHPF, CHPF2, CHRNB1, CHTF8, CHUK, CIAO1, CIAO2A, CIAO2B, CIAPIN1, CINP, CIP2A, CIPC, CIRSR,
CIZ1, CKS1B, CKS2, CLASRP, CLCN3, CLCN6, CLDN12, CLDN7, CLHC1, CLINT1, CLK3, CLNS1A, CLOCK, CLP1, CLPTM1L, CLTA, CLTC, CNBD2, CNIH3, CNOT10, CNST, CNTROB, COA1, COA4, COA5,
COA6, COASY, COG1, COG3, COG4, COG8, COL20A1, COMMD1, COMMD10, COMMD2, COMMD3, COMMD5, COPA, COPE, COPS2, COPS4, COPS5, COPS7A, COPS7B, COPS9, COQ10A, COQ3, COQ4, COQ6, COQ9,
COX10, COX14, COX15, COX16, COX17, COX4I1, COX5B, COX6A1, COX6B1, COX7A2, COX7A2L, COX7C, COX8A, COXFA4, CPAP, CPOX, CPSF1, CPSF3, CPSF7, CPT2, CPTP, CRADD, CREB3, CRELD2, CREM,
CRIPT, CRNKL1, CRTC2, CSAD, CSAG1, CSKMT, CSNK1A1, CSNK1D, CSNK1G1, CSNK1G3, CSNK2A1, CSNK2B, CSPP1, CSTF2, CSTF2T, CSTF3, CSTPP1, CTDNEP1, CTNS, CTR9, CTTN, CTTNBP2NL, CTU1, CUL4A, CUL4B,
CUL7, CUTC, CWC15, CWC22, CXXC1, CYB561A3, CYBC1, CYP2E1, CYP4V2, CYREN, CYRIB, CYSRT1, CYTH2, CZIB, DALRD3, DAPK3, DARS2, DAXX, DBNL, DCAF11, DCAF13, DCAF16, DCAF4L2, DCAF7, DCAKD,
DCLRE1B, DCP1A, DCPH1, DCTN1, DCTN3, DCTN5, DCUN1D5, DDA1, DDIAS, DDOST, DDX1, DDX11, DDX18, DDX19A, DDX21, DDX24, DDX25, DDX27, DDX31, DDX39B, DDX42, DDX46, DDX47, DDX49, DDX5,
DDX50, DDX53, DDX55, DDX56, DEDD, DELE1, DENND4B, DEPDC4, DEPDC5, DERL1, DERL2, DERPC, DET1, DGKA, DGUOK, DHFR, DHFR2, DHPS, DHRS7B, DHX16, DHX30, DHX33, DHX36, DHX38, DHX57,
DHX8, DIABLO, DIAPH3, DIDO1, DIS3, DIS3L2, DLGAP5, DLL1, DLST, DLX4, DMAP1, DMTF1, DMWD, DNAAF10, DNAAF19, DNAAF4, DNAAF5, DNAAF8, DNAH7, DNAI4, DNAJA1, DNAJB14, DNAJB4, DNAJB6, DNAJB9,
DNAJC14, DNAJC16, DNAJC2, DNAJC24, DNAJC25, DNAJC25-GNG10, DNAJC7, DNAL4, DNASE1, DNLZ, DNM1, DNM2, DNTTIP2, DPAGT1, DPCD, DPH2, DPH3, DPH7, DPM1, DPM2, DPM3, DPP3, DPP8, DPP9, DPY19L3,
DPY19L4, DR1, DRC9, DRG2, DROSHA, DSCC1, DSTYK, DTD1, DUS1L, DUS3L, DUSP6, DUT, DXO, DYNLT2, DZANK1, DZIP3, E2F4, E2F6, EAF1, EARS2, EBAG9, EBNA1BP2, ECD, ECE2, ECHDC1,
ECSIT, EDC3, EDC4, EDEM3, EDRF1, EEF1AKMT4, EEF1AKMT4-ECE2, EEF1B2, EEF2K, EEFSEC, EFCAB14, EFCAB6, EFCAB7, EFHB, EFHC1, EFTUD2, EHHADH, EHMT1, EIF1, EIF1AD, EIF1B, EIF2A, EIF2AK1, EIF2B1, EIF2B2,
EIF2B5, EIF2S1, EIF2S3, EIF3D, EIF3F, EIF3G, EIF3H, EIF3I, EIF3K, EIF3L, EIF3M, EIF4A1, EIF4A2, EIF4E2, EIF4EBP2, EIF4G3, EIF5, EIF5B, EIF6, EIPR1, ELAC2, ELK4, ELMOD2, ELOA, ELOC,
ELOF1, ELP1, ELP2, ELP5, ELP6, EMC4, EMC7, EMC8, EME1, EME2, EMG1, ENDOV, ENKD1, ENO1, ENO3, ENOX2, ENPP3, ENTR1, ENY2, EOLA2, EPM2AIP1, EPN1, EPS8, ERBB2, ERCC3,
ERCC5, ERCC6L2, ERGIC3, ERH, ERI1, ERI2, ERICH6, ERLEC1, ERLIN2, ERMARD, ERP44, ERVK3-1, ESCO2, ESR2, ESRP2, ESYT1, ETAA1, ETF1, ETV3, ETV4, EXD2, EXD3, EXO1, EXOC1, EXOC2,
EXOC3, EXOC5, EXOSC3, EXOSC4, EXOSC5, EXOSC6, EXT1, EYA3, FAAP20, FADS2, FAF2, FAM114A2, FAM120AOS, FAM120B, FAM149B1, FAM156A, FAM168A, FAM187A, FAM218A, FAM228B, FAM234A, FAM32A, FAM8A1, FAM91A1, FANCC,
FANCD2, FANCI, FANCM, FARS2, FARSA, FARSB, FASTKD4, FASTKD5, FBH1, FBXL12, FBXL13, FBXL17, FBXL18, FBXL19, FBXL5, FBXL6, FBXL9P, FBXO22, FBXO28, FBXO36, FBXO38, FBXO45, FBXW11, FBXW2, FBXW7,
FBXW8, FBXW9, FCF1, FEM1B, FEN1, FERRY3, FHL3, FIBP, FIRRM, FIS1, FIZ1, FKBP1A, FKBP2, FKBP3, FKBPL, FLAD1, FMC1, FMR1NB, FNTA, FOXA3, FOXRED1, FRA10AC1, FRG1, FRMD1, FRS2,
FTSJ3, FUBP3, FUZ, FYRD1, G2E3, G3BP1, G3BP2, G6PC3, G6PD, GABARAPL2, GABPA, GABPB1, GABRB3, GAK, GALK2, GALNT8, GANC, GAPVD1, GAR1, GATAD1, GATB, GATM, GBA2, GCC1, GCC2,
GCFC2, GCN1, GDAP1, GDAP2, GDF15, GDF9, GDI2, GEMIN6, GEMIN7, GEMIN8, GEN1, GFM1, GFM2, GGA1, GGA3, GGPS1, GHITM, GID8, GIN1, GLB1L, GLI4, GLRX5, GLT8D1, GLYCTK, GMPR2,
GNAI3, GNB2, GNL1, GNL2, GNL3L, GOLGA1, GOLGA3, GOLGA5, GOLGB1, GON4L, GON7, GORAB, GOSR1, GOSR2, GPAA1, GPALPP1, GPANK1, GPATCH2, GPATCH2L, GPATCH4, GPATCH8, GPBP1L1, GPN1, GPN2, GPR107,
GPR108, GPR137, GPR155, GPR158, GPR21, GPS1, GPS2, GPSM3, GRB2, GREB1, GRM7, GRPEL2, GRWD1, GSKIP, GSPT1, GSTCD, GTF2A2, GTF2F1, GTF2H1, GTF2H2C, GTF2H3, GTF3C1, GTF3C3, GTF3C4, GTF3C5,
GTPBP2, GTPBP4, GTPBP8, GTSF1, GUCD1, GYS1, H2AC12, H4C1, HACL1, HADHA, HADHB, HARBI1, HARS1, HARS2, HAT1, HAUS4, HAVCR2, HCCS, HCFC1, HDAC8, HDDC2, HDGF, HDHD2, HEATR1, HEATR6,
HECTD4, HELQ, HEMK1, HERC4, HERPUD2, HGS, HIBCH, HIF1AN, HIGD2A, HIGD2B, HIKESHI, HIPK1, HIRA, HJURP, HM13, HMGB1, HMGN4, HMGXB3, HNRNPA0, HNRNPC, HNRNPD, HNRNPUL1, HOMER2, HOOK2, HPF1,
HPS5, HS2ST1, HSBP1, HSCB, HSD11B1L, HSP90B1, HSPA5, HSPA9, HSPBP1, HSPH1, HTD2, HTRA2, HUS1, HYAL4, HYCC2, HYOU1, HYPK, ICAM1, ICE1, IDH3A, IDH3B, IDI1, IER2, IFI27L1, IFT20,
IFT22, IFT74, IFTAP, IGHMBP2, IK, IKBKG, IL4R, IMMT, IMPA1, IMPACT, INCENP, ING1, ING4, INIP, INO80B, INO80B-WBP1, INO80C, INPP5K, INSIG2, INTS1, INTS11, INTS12, INTS14, INTS3, INTS4,
INTS5, INVS, IPO13, IPO4, IPO7, IPO8, IPPK, IQANK1, IQCK, IQGAP3, IRF2BP1, IRF7, IRGQ, ISG20L2, ISY1, ITFG2, ITGB1, ITGB1BP1, ITGB3BP, ITK, ITPA, JAGN1, JMJD4, JMJD8, JOSD2,
JRK, JRKL, KANSL1, KARS1, KAT5, KAT8, KATNA1, KATNB1, KATNIP, KBTBD2, KBTBD4, KCNA6, KCNMB3, KCTD10, KCTD16, KCTD2, KCTD5, KDM4D, KDM5A, KHDC4, KIAA0319L, KIAA0586, KIAA0825, KIAA1958, KIF14,
KIF18B, KIF20A, KIF22, KIF23, KIF3B, KIF4A, KIF5C, KIF9, KIFC1, KIN, KLHDC2, KLHDC3, KLHDC4, KLHL18, KLHL20, KLHL28, KLRG1, KMT5A, KNOP1, KNSTRN, KNTC1, KRABD2, KRABD4, KRIT1, KRR1,
KRT10, KRT10-AS1, KTI12, KYAT1, LAMTOR3, LAMTOR5, LARP4, LARP4B, LARP7, LARS1, LAS1L, LATS1, LCMT1, LCMT2, LDAH, LEMD3, LEPROTL1, LETM1, LIG4, LIN37, LIN7C, LIPT1, LLPH, LMAN2, LNP1,
LOC730098, LONP1, LONP2, LPAR2, LPXN, LRIF1, LRP10, LRRC23, LRRC28, LRRC41, LRRC46, LRRC47, LRRC49, LRRC58, LRRC8A, LRRFIP2, LRSAM1, LRTOMT, LRWD1, LSG1, LSM1, LSM5, LSM8, LTN1, LUC7L,
LUC7L2, LYAR, LYPD3, LYPD5, LYPLA2, LYRM4, LYRM7, LYSET, LYSMD1, LZIC, LZTFL1, M1AP, M6PR, MACROH2A1, MAD2L1, MAD2L1BP, MAEA, MAF1, MAGEA1, MAGEA12, MAGEB1, MAGEB2, MAGED1, MAGEF1, MAGEH1,
MAGOH, MAIP1, MAK16, MAN1A2, MAN2C1, MANBAL, MANF, MAP2K5, MAP3K11, MAP3K13, MAP3K7, MAP4K1, MAPDA, MAPK1IP1L, MAPK7, MAPK8IP3, MAPKAP1, MARCHF6, MARF1, MARK3, MARK4, MARS1, MASTL, MBD1, MBD3L1,
MBD5, MBTPS2, MCAM, MCAT, MCEE, MCFD2, MCL1, MCM10, MCM3, MCM3AP, MCM7, MCM8, MCMBP, MCRS1, MCTS1, MDC1, MDH1, MDH2, MDM4, MDN1, MEA1, MED10, MED14, MED15, MED17,
MED18, MED19, MED20, MED23, MED31, MED6, MED7, MED8, MEF2B, MELK, METTL13, METTL14, METTL15, METTL17, METTL18, METTL25B, METTL2A, METTL2B, METTL3, METTL6, METTL9, MFAP3, MFN1, MFSD11, MGAT1,
MGAT2, MIA3, MICOS13, MIEF1, MIGA1, MIMS1, MINDY3, MINPP1, MIS12, MITD1, MKRN1, MKRN2, MKRN3, MLEC, MLH1, MLLT1, MMUT, MOAP1, MOB3A, MOCS3, MOGS, MON1B, MORC3, MORF4L2, MORN1,
MORN2, MOSMO, MPHOSPH10, MPLKIP, MPV17, MRM2, MRPL1, MRPL10, MRPL11, MRPL12, MRPL13, MRPL16, MRPL17, MRPL18, MRPL20, MRPL21, MRPL24, MRPL27, MRPL28, MRPL3, MRPL30, MRPL33, MRPL39, MRPL40, MRPL43,
MRPL44, MRPL47, MRPL51, MRPL52, MRPL53, MRPL54, MRPL58, MRPL9, MRPS10, MRPS16, MRPS18A, MRPS18B, MRPS18C, MRPS21, MRPS22, MRPS23, MRPS31, MRPS33, MRPS34, MRPS5, MRPS7, MSANTD2, MSANTD4, MSH3, MTA2,
MTAP, MTBP, MTERF1, MTERF4, MTF1, MTFR1L, MTG1, MTG2, MTHFD2L, MTHFR, MTHFS, MTIF2, MTMR14, MTMR4, MTMR9, MTOR, MTPN, MTR, MTRF1, MTRF1L, MTTP, MTX1, MTX2, MTX3, MUL1,
MUS81, MVB12A, MYADM, MYBBP1A, MYBL1, MYCBP, MYG1, MYL12A, MYL12B, MYL5, MYL6B, MYNN, MYO19, MZF1, N4BP2L2, NAA15, NAA20, NAA35, NAA50, NAA60, NABP2, NACA, NARS1, NAT14, NAT9,
NAXD, NBDY, NBR1, NCAPD2, NCAPG, NCBP1, NCBP2, NCBP2AS2, NCDN, NCLN, NCSTN, NDC1, NDE1, NDFIP2, NDOR1, NDUFA12, NDUFA13, NDUFA2, NDUFAF1, NDUFAF7, NDUFAF8, NDUFB11, NDUFB3, NDUFB5, NDUFB6,
NDUFB7, NDUFB9, NDUFC1, NDUFC2, NDUFC2-KCTD14, NDUFS1, NDUFS2, NDUFS3, NDUFS7, NECAB3, NECAP1, NECAP2, NEDD1, NEDD8, NEDD8-MDP1, NEK9, NELFB, NELFE, NEMP1, NFATC2IP, NFE2, NFKBIL1, NFS1, NFXL1, NFYA,
NGDN, NGRN, NHLRC3, NICN1, NIF3L1, NIFK, NIP7, NIPA2, NIPBL, NIT1, NKAIN4, NKAP, NKAPD1, NKIRAS1, NKIRAS2, NLRP2, NLRP7, NME1, NME2, NME6, NME7, NMNAT1, NMT1, NOC2L, NOC3L,
NOL10, NOL11, NOL12, NOL6, NOL7, NOL8, NOLC1, NOM1, NOP10, NOP16, NOP2, NOP53, NOP58, NOSIP, NOXA1, NPDC1, NPIPB2, NPW, NR1H2, NR1H3, NRDC, NSA2, NSL1, NSMCE1, NSUN2,
NSUN3, NSUN4, NSUN5, NSUN6, NT5C, NTAN1, NTHL1, NTMT1, NUB1, NUBP1, NUBP2, NUCB1, NUDC, NUDCD1, NUDCD3, NUDT1, NUDT12, NUDT13, NUDT21, NUDT22, NUDT5, NUDT6, NUF2, NUFIP1, NUMA1,
NUP107, NUP153, NUP155, NUP160, NUP205, NUP214, NUP35, NUP37, NUP54, NUP85, NUTM1, NVL, NXN, NXT1, NXT2, OARD1, OAZ3, OCIAD1, ODAD3, OFD1, OGFOD1, OGFOD2, OGG1, OPA1, ORAI3,
ORC1, ORC2, ORC3, ORC4, ORMDL1, OSBPL11, OSBPL7, OSER1, OSGEP, OSGEPL1, OST4, OTUB1, OTUD5, OTUD7B, OVCA2, OXA1L, OXLD1, OXNAD1, OXSR1, P4HB, PAAF1, PAAT, PABPC1, PADI2, PAFAH1B2,
PAFAH2, PAIP2, PAK1IP1, PALB2, PANK2, PANK3, PANX1, PAPOLA, PAPSS1, PARG, PARK7, PARL, PARN, PARP4, PARPBP, PARS2, PATZ1, PCBP1, PCBP2, PCCA, PCED1A, PCGF2, PCID2, PCLAF, PCM1,
PCNP, PCNX3, PCSK6, PCTP, PCYT1A, PDAP1, PDCD10, PDCD11, PDCD2, PDCD6, PDCD6IP, PDCD7, PDE12, PDE6D, PDF, PDIA4, PDSS1, PDXK, PDZD11, PEAK1, PEF1, PEMT, PES1, PEX1, PEX11A,
PEX12, PEX13, PEX16, PEX26, PEX3, PEX6, PEX7, PFDN2, PFDN5, PFDN6, PFKM, PFN1, PGAM5, PGAP3, PGAP4, PGBD4, PGGT1B, PGK1, PGS1, PHAX, PHB2, PHF12, PHF14, PHF23, PHF5A,
PHKA2, PHRF1, PHTF2, PIBF1, PICK1, PIDD1, PIGC, PIGF, PIGG, PIGL, PIGM, PIGO, PIGT, PIGW, PIH1D1, PIH1D2, PIK3C3, PIK3CA, PIK3CG, PIK3R4, PIN4, PIPOX, PKIB, PLAA, PLD3,
PLEKHJ1, PLEKHM3, PLGRKT, PLOD3, PLPBP, PLPP6, PLRG1, PLSCR1, PMM2, PMPCA, PMPCB, PMS1, PNISR, PNKD, PNKP, PNN, PNO1, PNPLA4, PNPLA8, POFUT2, POLA1, POLDIP2, POLDIP3, POLG2, POLI,
POLL, POLM, POLQ, POLR1B, POLR1C, POLR2C, POLR2E, POLR2G, POLR2H, POLR2J, POLR2J3, POLR2K, POLR2M, POLR3A, POLR3C, POLR3D, POLR3F, POLRMT, POM121C, POMP, POP5, PPAN, PPHLN1, PPIB, PPID,
PPIE, PPIH, PPIL2, PPIL3, PPIL4, PPIP5K2, PPM1B, PPM1G, PPME1, PPP1R10, PPP1R11, PPP1R12B, PPP1R15B, PPP1R16A, PPP1R35, PPP1R9B, PPP4C, PPP4R3B, PPP6C, PPRC1, PRCC, PRCP, PRDX5, PRELID1, PRIM2,
PRKAA1, PRKAB1, PRKAG1, PRKCSH, PRKRIP1, PRMT6, PROSER1, PRP4K, PRPF18, PRPF19, PRPF3, PRPF38A, PRPF38B, PRPF4, PRPF40B, PRPF6, PRPF8, PRR14L, PRR3, PRRG2, PRSS27, PSCA, PSEN1, PSENEN, PSMA6,
PSMB1, PSMB10, PSMB3, PSMB4, PSMB7, PSMC1, PSMC2, PSMC3, PSMC3IP, PSMC4, PSMC5, PSMD10, PSMD11, PSMD12, PSMD13, PSMD14, PSMD4, PSMD6, PSMD7, PSMD8, PSMD9, PSME2, PSME3, PSME3IP1, PSME4,
PSMF1, PSMG2, PSMG3, PSTK, PTAR1, PTGES2, PTK2B, PTPN1, PTPN23, PTRH2, PUF60, PUM3, PURB, PUS10, PUS3, PYCR2, PYGO2, PYM1, PYROXD1, QARS1, QNG1, QPCTL, R3HCC1L, RAB11A, RAB11B,
RAB17, RAB18, RAB24, RAB25, RAB2B, RAB40C, RAB5A, RAB5C, RAB5IF, RAB7A, RABEP2, RABGAP1, RABGEF1, RAC1, RAC2, RACGAP1, RACK1, RAD1, RAD17, RAD21, RAD51AP1, RAE1, RALA, RALB, RALGAPB,
RALY, RAMAC, RANBP1, RAP2C, RAPGEF6, RARA, RARS1, RARS2, RASA1, RASSF3, RB1, RB1CC1, RBBP4, RBBP5, RBCK1, RBIS, RBM10, RBM22, RBM28, RBM3, RBM34, RBM45, RBM48, RBM6, RBM8A,
RBSN, RCHY1, RECQL5, RER1, REXO1, REXO4, REXO5, RFC2, RFC3, RFC4, RFNG, RFX3, RFXANK, RGL2, RGP1, RGS5, RHOT2, RIC8A, RIMOC1, RINT1, RIOK1, RIOK3, RIPK1, RLIM, RMDN1,
RMND1, RMND5B, RNASEH1, RNF115, RNF121, RNF144B, RNF167, RNF168, RNF185, RNF20, RNF25, RNF31, RNF34, RNF4, RNF44, RNF6, RNGTT, RNMT, RNPEP, RNPS1, RO60, ROMO1, RPA2, RPA3, RPAP1,
RPE, RPF1, RPF2, RPL11, RPL12, RPL13, RPL15, RPL18, RPL18A, RPL19, RPL21, RPL23, RPL24, RPL26, RPL26L1, RPL27, RPL27A, RPL28, RPL29, RPL30, RPL31, RPL32, RPL34, RPL35, RPL35A,
RPL36, RPL36A, RPL36A-HNRNPH2, RPL36AL, RPL37, RPL37A, RPL38, RPL39, RPL4, RPL41, RPL6, RPL7L1, RPL8, RPLP2, RPN1, RPP14, RPRD1B, RPS10, RPS10-NUDT3, RPS11, RPS12, RPS13, RPS14, RPS16, RPS17,
RPS18, RPS19, RPS19BP1, RPS20, RPS21, RPS23, RPS25, RPS26, RPS27, RPS27A, RPS3, RPS3A, RPS5, RPS6, RPS6KC1, RPS7, RPSA, RRAS, RRN3, RRP12, RRP15, RRP36, RRS1, RSBN1, RSL1D1,
RSL24D1, RSPH3, RSPRY1, RSRC2, RSRP1, RTEL1, RTEL1-TNFRSF6B, RTF2, RTTN, RUSF1, RUVBL1, RUVBL2, RWDD1, RWDD4, SACK1H, SAMD4B, SAMM50, SAMTOR, SAP130, SAP30BP, SAP30L, SAR1A, SAR1B, SART1, SART3,
SASS6, SAT1, SBDS, SBNO2, SCAF1, SCAMP3, SCAND1, SCAND3, SCAP, SCFD1, SCLY, SCN2A, SCNM1, SCO1, SCP2, SCRN3, SCYL2, SCYL3, SDAD1, SDCCAG8, SDF2, SDHAF1, SDHAF2, SDHAF3, SDHC,
SDHD, SDR39U1, SDR42E1, SEC11A, SEC13, SEC14L1, SEC16B, SEC22B, SEC23B, SEC23IP, SEC24A, SEC24C, SEC31A, SEC61B, SEC61G, SECISBP2, SEH1L, SELENOF, SELENOH, SELENOK, SELENOO, SEM1, SEMA4A, SEMA4C, SENP1,
SENP5, SENP7, SEPTIN1, SERBP1, SERINC1, SERINC4, SERP1, SERPINB5, SERPINI1, SETD4, SETD5, SETD6, SETDB1, SETX, SF1, SF3A1, SF3A2, SF3A3, SF3B1, SF3B2, SF3B3, SF3B4, SF3B6, SFSWAP, SFT2D1,
SFT2D3, SFTA2, SGO2, SGTA, SH2B1, SH3BP5L, SHARPIN, SHC1, SHLD1, SHOC2, SHPK, SHQ1, SIN3A, SIRT3, SIRT6, SKA1, SKIC2, SKIC8, SLC15A4, SLC20A2, SLC24A1, SLC25A11, SLC25A14, SLC25A17, SLC25A20,
SLC25A32, SLC25A38, SLC25A44, SLC25A46, SLC25A53, SLC27A5, SLC30A6, SLC30A9, SLC33A1, SLC35A2, SLC35A3, SLC35B1, SLC35B4, SLC35E1, SLC35H1, SLC38A10, SLC38A12, SLC39A13, SLC39A3, SLC39A6, SLC39A9, SLC4A1AP, SLC4A2, SLC50A1, SLC52A2,
SLC60A2, SLC71A2, SLC71A3P, SLC75A1, SLC7A7, SLC9A8, SLF1, SLFN13, SLIRP, SLU7, SLX4, SLX4IP, SLX9, SMAD2, SMARCAD1, SMARCD1, SMARCD2, SMC2, SMC6, SMCR8, SMG5, SMG7, SMG8, SMIM12, SMIM15,
SMIM19, SMIM20, SMIM26, SMIM7, SMU1, SMUG1, SNAP47, SNAPC4, SNAPIN, SND1, SNF8, SNIP1, SNRNP200, SNRNP27, SNRNP40, SNRPA, SNRPB, SNRPB2, SNRPC, SNRPD1, SNRPD2, SNRPD3, SNRPE, SNU13, SNUPN,
SNW1, SNX1, SNX14, SNX16, SNX19, SNX29, SNX3, SORT1, SOS1, SP140L, SP2, SP3, SPAG8, SPATA17, SPATA2, SPATA33, SPCS1, SPG11, SPHK2, SPICE1, SPIDR, SPIN2B, SPIN3, SPPL2A, SPPL3,
SPRED2, SPRYD3, SPSB2, SPSB3, SPTLC1, SPTY2D1, SRA1, SRBD1, SRD5A1, SRFBP1, SRGAP3, SRI, SRP14, SRP19, SRP54, SRP72, SRPRA, SRRM5, SRRT, SRSF2, SRSF3, SRSF4, SRSF5, SSBP1, SSR2,
SSRP1, ST13, ST20, STAM, STAM2, STAMBP, STARD3, STAT1, STAT2, STIL, STK11IP, STK16, STK36, STK38L, STK4, STMN3, STMP1, STOML1, STOML2, STPG1, STPG2, STRAP, STX10, STX16, STX16-NPEPL1,
STX4, STYXL1, SUCLG1, SUDS3, SUGCT, SUGT1, SUMO1, SUN2, SUPT16H, SUPT20H, SUPT4H1, SUPT5H, SUPT6H, SUPT7L, SUPV3L1, SURF1, SURF2, SWT1, SYAP1, SYF2, SYMPK, SYNJ1, SYNJ2BP, SYNJ2BP-COX16, SYS1,
SYS1-DBNDD2, SYT11, SYVN1, SZRD1, SZT2, TAB3, TACC3, TACO1, TADA3, TAF1, TAF12, TAF13, TAF1A, TAF1B, TAF1C, TAF1L, TAF2, TAF9, TANK, TARS2, TASOR2, TASP1, TATDN1, TATDN3, TAX1BP1,
TBC1D15, TBC1D17, TBC1D22A, TBC1D28, TBCE, TBCK, TBL1X, TBL3, TBP, TBPL1, TCEANC2, TCOF1, TCP1, TDG, TDP1, TDP2, TECPR2, TEDC1, TEDC2, TEFM, TENT2, TEPSIN, TERF2, TERF2IP, TESPA1,
TEX10, TEX22, TFAP2A, TFB1M, TFB2M, TFCP2, TFG, TFIP11, TFRC, TGIF2, TGS1, THADA, THAP1, THAP10, THAP2, THAP5, THAP6, THAP7, THBS3, THBS4, THEM4, THG1L, THOC5, THUMPD3, THY1,
TICAM2, TIGD1, TIGD4, TIGD6, TIMM10, TIMM10B, TIMM13, TIMM23, TIMM23B, TIMM29, TIMM8A, TIMM8B, TIMM9, TIMMDC1, TINF2, TIPRL, TLN1, TM2D1, TM2D3, TM9SF1, TM9SF2, TM9SF3, TMA16, TMA7, TMBIM6,
TMC4, TMCO1, TMED1, TMED10, TMED7, TMED8, TMEM101, TMEM102, TMEM115, TMEM121, TMEM127, TMEM128, TMEM129, TMEM138, TMEM161B, TMEM167A, TMEM175, TMEM179B, TMEM184C, TMEM186, TMEM198, TMEM203, TMEM208, TMEM216, TMEM218,
TMEM222, TMEM223, TMEM230, TMEM232, TMEM234, TMEM242, TMEM258, TMEM33, TMEM38A, TMEM39A, TMEM41B, TMEM43, TMEM50A, TMEM59, TMEM60, TMEM68, TMEM69, TMEM70, TMEM79, TMEM87A, TMEM9B, TMF1, TMUB2, TMX2, TMX3,
TNFAIP1, TNFSF9, TNKS, TNPO2, TNPO3, TNRC6A, TOGARAM1, TOMM20, TOMM22, TOMM5, TOMM6, TOP3A, TOP3B, TOPBP1, TOR1A, TOR1AIP1, TOR1AIP2, TOR1B, TOR3A, TOR4A, TOX4, TPD52L2, TPGS1, TPM3, TPRG1L,
TPRKB, TPX2, TRAF7, TRAIP, TRAPPC1, TRAPPC10, TRAPPC11, TRAPPC12, TRAPPC13, TRAPPC14, TRAPPC2, TRAPPC2B, TRAPPC4, TRAPPC6B, TRDMT1, TRIB3, TRIM11, TRIM16, TRIM16L, TRIM23, TRIM35, TRIM39, TRIM4, TRIM41, TRIM44,
TRIP10, TRIP12, TRIP13, TRIP4, TRMT10A, TRMT10C, TRMT11, TRMT112, TRMT13, TRMT1L, TRMT2A, TRMT44, TRMT6, TRMU, TRPT1, TRUB2, TSC2, TSEN54, TSG101, TSGA10, TSLIG1, TSLIG2, TSLIG3B, TSN, TSNAX,
TSNAX-DISC1, TSPAN31, TSR1, TSSC4, TSSK6, TSTD1, TSTD2, TTC1, TTC13, TTC14, TTC17, TTC23, TTC23L, TTC31, TTC39A, TTC4, TTC7A, TTC8, TTC9C, TTF1, TTI1, TTI2, TTLL1, TTLL12, TTPAL,
TUBGCP2, TUBGCP3, TUBGCP4, TUBGCP6, TUFM, TUSC2, TUT1, TUT7, TVP23B, TWNK, TXN2, TXNDC12, TXNDC9, TXNIP, TXNL4B, TYW1B, TYW2, TYW5, U2AF1L4, U2AF2, U2SURP, UBA2, UBA5, UBA52, UBA6,
UBAC1, UBAC2, UBC, UBE2D3, UBE2G2, UBE2J2, UBE2M, UBE2N, UBE2V1, UBE3B, UBE4A, UBFD1, UBL5, UBL7, UBOX5, UBP1, UBR1, UBR2, UBR4, UBR7, UBXN1, UBXN2B, UBXN6, UBXN8, UCHL5,
UCK1, UCKL1, UFD1, UFM1, UGDH, UGGT1, UGGT2, UHMK1, ULK4, UMAD1, UMPS, UNC45A, UNC50, UPF2, UPK3BL1, UQCC1, UQCC4, UQCC6, UQCR11, UQCRH, UQCRQ, URB1, URM1, USB1, USE1,
USF1, USP11, USP16, USP19, USP30, USP32, USP33, USP34, USP38, USP39, USP4, USPL1, UTP11, UTP14A, UTP15, UTP23, UTP25, UTP3, UTP4, UTP6, VCF2, VCPIP1, VDAC2, VIPAS39, VIRMA,
VMA12, VMA21, VMP1, VPS11, VPS13B, VPS16, VPS25, VPS26C, VPS33B, VPS37B, VPS37C, VPS39, VPS45, VPS4B, VPS51, VPS52, VPS53, VPS72, VPS9D1, VRTN, VTA1, VTI1A, VTI1B, VWA8, WAC,
WARS1, WAS, WASF1, WASHC3, WBP11, WDCP, WDPCP, WDR1, WDR11, WDR12, WDR24, WDR25, WDR26, WDR27, WDR3, WDR31, WDR35, WDR36, WDR37, WDR45, WDR46, WDR48, WDR53, WDR55, WDR5B,
WDR70, WDR73, WDR74, WDR76, WDR82, WDR83, WDR83OS, WDR90, WDR93, WHR1, WRAP53, WRAP73, XPC, XPNPEP3, XPOT, XRCC4, XRCC5, XRN2, YAE1, YBEY, YBX1, YES1, YIPF1, YIPF2, YIPF3,
YIPF4, YIPF5, YJU2, YKT6, YME1L1, YRDC, YTHDF3, YWHAB, YWHAZ, YY1, ZBED11, ZBED8L, ZBTB11, ZBTB26, ZBTB34, ZBTB37, ZBTB43, ZBTB45, ZBTB49, ZBTB5, ZBTB6, ZBTB9, ZC3H10, ZC3H13, ZC3H18,
ZC3HC1, ZCCHC17, ZCCHC7, ZCCHC9, ZCRB1, ZCWPW2, ZDHHC21, ZDHHC4, ZDHHC6, ZDHHC7, ZER1, ZFAND2A, ZFAT, ZFC3H1, ZFP3, ZFP37, ZFP41, ZFP62, ZFP64, ZFP91, ZFP91-CNTF, ZFPL1, ZGPAT, ZGRF1, ZHX1,
ZHX1-C8orf76, ZIK1, ZKSCAN1, ZKSCAN3, ZKSCAN4, ZKSCAN5, ZKSCAN8, ZMPSTE24, ZNF101, ZNF112, ZNF12, ZNF121, ZNF133, ZNF134, ZNF140, ZNF142, ZNF143, ZNF155, ZNF16, ZNF160, ZNF165, ZNF17, ZNF174, ZNF175, ZNF177,
ZNF180, ZNF181, ZNF184, ZNF19, ZNF195, ZNF197, ZNF2, ZNF200, ZNF202, ZNF205, ZNF211, ZNF213, ZNF221, ZNF222, ZNF223, ZNF224, ZNF225, ZNF226, ZNF227, ZNF229, ZNF23, ZNF230, ZNF232, ZNF233, ZNF235,
ZNF239, ZNF251, ZNF256, ZNF26, ZNF263, ZNF264, ZNF266, ZNF268, ZNF274, ZNF276, ZNF283, ZNF284, ZNF286A, ZNF3, ZNF302, ZNF304, ZNF311, ZNF316, ZNF319, ZNF320, ZNF324B, ZNF333, ZNF334, ZNF335, ZNF34,
ZNF343, ZNF35, ZNF354B, ZNF384, ZNF394, ZNF396, ZNF397, ZNF398, ZNF404, ZNF407, ZNF408, ZNF41, ZNF410, ZNF416, ZNF417, ZNF419, ZNF420, ZNF425, ZNF432, ZNF44, ZNF443, ZNF45, ZNF451, ZNF460, ZNF461,
ZNF48, ZNF485, ZNF490, ZNF496, ZNF501, ZNF502, ZNF511, ZNF511-PRAP1, ZNF512, ZNF513, ZNF514, ZNF517, ZNF518A, ZNF524, ZNF528, ZNF529, ZNF530, ZNF543, ZNF544, ZNF547, ZNF548, ZNF549, ZNF550, ZNF551, ZNF552,
ZNF557, ZNF558, ZNF561, ZNF564, ZNF568, ZNF569, ZNF570, ZNF572, ZNF576, ZNF578, ZNF579, ZNF580, ZNF581, ZNF585A, ZNF585B, ZNF586, ZNF587, ZNF587B, ZNF594, ZNF596, ZNF597, ZNF598, ZNF599, ZNF605, ZNF606,
ZNF616, ZNF620, ZNF622, ZNF623, ZNF627, ZNF629, ZNF646, ZNF653, ZNF654, ZNF655, ZNF668, ZNF669, ZNF671, ZNF674, ZNF677, ZNF684, ZNF691, ZNF696, ZNF697, ZNF7, ZNF701, ZNF707, ZNF709, ZNF721, ZNF736,
ZNF740, ZNF768, ZNF770, ZNF772, ZNF773, ZNF776, ZNF778, ZNF780B, ZNF785, ZNF787, ZNF79, ZNF790, ZNF791, ZNF799, ZNF800, ZNF805, ZNF808, ZNF823, ZNF829, ZNF830, ZNF836, ZNF84, ZNF841, ZNF846, ZNF850,
ZNF875, ZNF91, ZNHIT1, ZNHIT2, ZNHIT6, ZNRD2, ZPBP, ZPR1, ZRANB2, ZSCAN12, ZSCAN16, ZSCAN20, ZSCAN21, ZSCAN22, ZSCAN23, ZSCAN25, ZSCAN29, ZSCAN32, ZSCAN5A, ZSCAN9, ZSWIM3, ZSWIM8, ZWILCH, ZZZ3

Transcription factor: ZNF75A (zinc finger protein 75A)
